# ANGPT/TEK Stimulates Endothelial Cell Migration in Cancer

Organism: Homo sapiens
Source: Enrichr library Elsevier Pathway Collection
Set type: genes taking part in a curated pathway
Resource: http://www.transgene.ru/disease-pathways/

Genes (19):
- GRB2 (growth factor receptor bound protein 2)
- NCK1 (NCK adaptor protein 1)
- FOS (Fos proto-oncogene, AP-1 transcription factor subunit)
- ANGPT2 (angiopoietin 2)
- VEGFA (vascular endothelial growth factor A)
- PXN (paxillin)
- IGF1 (insulin like growth factor 1)
- DOK2 (docking protein 2)
- RAF1 (Raf-1 proto-oncogene, serine/threonine kinase)
- PDGFB (platelet derived growth factor subunit B)
- ANGPT1 (angiopoietin 1)
- FOXC2 (forkhead box C2)
- FOXO1 (forkhead box O1)
- PTK2 (protein tyrosine kinase 2)
- MAPK3 (mitogen-activated protein kinase 3)
- MAPK1 (mitogen-activated protein kinase 1)
- TEK (TEK receptor tyrosine kinase)
- JUN (Jun proto-oncogene, AP-1 transcription factor subunit)
- PAK1 (p21 (RAC1) activated kinase 1)
